microRNA set: UCAUAGA
Species: Sus scrofa
Database: miEAA, miRBase Seed family mature

microRNAs (1):
- ssc-miR-376a-3p
